Organism: Homo sapiens
Source: miEAA, GO Annotations indirect mature

microRNAs (968):
hsa-let-7a-5p, hsa-let-7b-5p, hsa-let-7c-5p, hsa-let-7d-5p, hsa-let-7e-5p, hsa-let-7f-5p, hsa-let-7g-5p, hsa-let-7i-5p, hsa-miR-1-3p, hsa-miR-100-5p, hsa-miR-101-3p, hsa-miR-103a-3p, hsa-miR-105-5p, hsa-miR-106a-5p, hsa-miR-106b-3p, hsa-miR-106b-5p, hsa-miR-10a-5p, hsa-miR-10b-5p, hsa-miR-1178-5p, hsa-miR-1205, hsa-miR-122-5p, hsa-miR-1224-3p, hsa-miR-1226-3p, hsa-miR-1227-3p, hsa-miR-1228-3p,
hsa-miR-1234-3p, hsa-miR-1236-3p, hsa-miR-1236-5p, hsa-miR-1237-5p, hsa-miR-1238-3p, hsa-miR-1238-5p, hsa-miR-124-3p, hsa-miR-1245a, hsa-miR-1249-5p, hsa-miR-1250-3p, hsa-miR-1250-5p, hsa-miR-1251-3p, hsa-miR-1252-3p, hsa-miR-1252-5p, hsa-miR-1253, hsa-miR-1258, hsa-miR-125a-3p, hsa-miR-125a-5p, hsa-miR-125b-5p, hsa-miR-126-5p, hsa-miR-1260b, hsa-miR-1264, hsa-miR-1265, hsa-miR-127-5p, hsa-miR-1270,
hsa-miR-1272, hsa-miR-1273h-5p, hsa-miR-1275, hsa-miR-1277-5p, hsa-miR-1278, hsa-miR-1279, hsa-miR-128-3p, hsa-miR-1281, hsa-miR-1283, hsa-miR-1285-3p, hsa-miR-1286, hsa-miR-1287-5p, hsa-miR-1289, hsa-miR-1296-3p, hsa-miR-1299, hsa-miR-1301-3p, hsa-miR-1302, hsa-miR-1305, hsa-miR-130b-5p, hsa-miR-132-3p, hsa-miR-1321, hsa-miR-1322, hsa-miR-1323, hsa-miR-133a-3p, hsa-miR-133b,
hsa-miR-134-3p, hsa-miR-1343-5p, hsa-miR-135a-5p, hsa-miR-135b-5p, hsa-miR-136-5p, hsa-miR-138-5p, hsa-miR-143-3p, hsa-miR-143-5p, hsa-miR-144-3p, hsa-miR-1468-3p, hsa-miR-146a-5p, hsa-miR-146b-5p, hsa-miR-148b-3p, hsa-miR-148b-5p, hsa-miR-149-3p, hsa-miR-150-5p, hsa-miR-152-5p, hsa-miR-153-5p, hsa-miR-1537-3p, hsa-miR-155-3p, hsa-miR-155-5p, hsa-miR-1587, hsa-miR-15a-5p, hsa-miR-15b-5p, hsa-miR-16-2-3p,
hsa-miR-16-5p, hsa-miR-17-3p, hsa-miR-17-5p, hsa-miR-181a-2-3p, hsa-miR-181a-5p, hsa-miR-181b-5p, hsa-miR-181c-5p, hsa-miR-181d-3p, hsa-miR-181d-5p, hsa-miR-182-3p, hsa-miR-1827, hsa-miR-184, hsa-miR-185-3p, hsa-miR-185-5p, hsa-miR-186-3p, hsa-miR-186-5p, hsa-miR-188-3p, hsa-miR-18a-3p, hsa-miR-18a-5p, hsa-miR-1908-5p, hsa-miR-1909-3p, hsa-miR-1909-5p, hsa-miR-190a-3p, hsa-miR-1910-3p, hsa-miR-1911-3p,
hsa-miR-1915-3p, hsa-miR-192-5p, hsa-miR-193b-3p, hsa-miR-193b-5p, hsa-miR-195-3p, hsa-miR-195-5p, hsa-miR-196a-3p, hsa-miR-196a-5p, hsa-miR-197-3p, hsa-miR-199a-3p, hsa-miR-199a-5p, hsa-miR-199b-3p, hsa-miR-19a-3p, hsa-miR-19b-3p, hsa-miR-200a-3p, hsa-miR-200b-3p, hsa-miR-200c-3p, hsa-miR-200c-5p, hsa-miR-202-3p, hsa-miR-203b-3p, hsa-miR-204-5p, hsa-miR-208a-3p, hsa-miR-208b-3p, hsa-miR-20a-5p, hsa-miR-20b-5p,
hsa-miR-21-5p, hsa-miR-210-3p, hsa-miR-2114-3p, hsa-miR-2117, hsa-miR-212-3p, hsa-miR-216a-3p, hsa-miR-216a-5p, hsa-miR-216b-3p, hsa-miR-218-5p, hsa-miR-219a-2-3p, hsa-miR-219a-5p, hsa-miR-219b-3p, hsa-miR-22-3p, hsa-miR-221-3p, hsa-miR-221-5p, hsa-miR-222-3p, hsa-miR-2278, hsa-miR-2355-3p, hsa-miR-2392, hsa-miR-23a-3p, hsa-miR-23b-3p, hsa-miR-24-3p, hsa-miR-2467-3p, hsa-miR-2467-5p, hsa-miR-25-3p,
hsa-miR-26a-5p, hsa-miR-26b-5p, hsa-miR-27a-3p, hsa-miR-27a-5p, hsa-miR-27b-3p, hsa-miR-28-5p, hsa-miR-296-3p, hsa-miR-298, hsa-miR-299-3p, hsa-miR-29a-3p, hsa-miR-29b-3p, hsa-miR-29c-3p, hsa-miR-301a-3p, hsa-miR-302a-3p, hsa-miR-302a-5p, hsa-miR-302b-3p, hsa-miR-302b-5p, hsa-miR-302c-3p, hsa-miR-302d-3p, hsa-miR-302d-5p, hsa-miR-302e, hsa-miR-3064-3p, hsa-miR-3065-3p, hsa-miR-3074-5p, hsa-miR-30a-3p,
hsa-miR-30a-5p, hsa-miR-30b-3p, hsa-miR-30b-5p, hsa-miR-30c-1-3p, hsa-miR-30c-2-3p, hsa-miR-30c-5p, hsa-miR-30d-3p, hsa-miR-30d-5p, hsa-miR-30e-3p, hsa-miR-30e-5p, hsa-miR-3116, hsa-miR-3119, hsa-miR-3120-3p, hsa-miR-3121-3p, hsa-miR-3122, hsa-miR-3124-3p, hsa-miR-3125, hsa-miR-3126-5p, hsa-miR-3129-5p, hsa-miR-3133, hsa-miR-3135a, hsa-miR-3135b, hsa-miR-3138, hsa-miR-3139, hsa-miR-3141,
hsa-miR-3144-5p, hsa-miR-3150b-3p, hsa-miR-3151-5p, hsa-miR-3153, hsa-miR-3154, hsa-miR-3155a, hsa-miR-3155b, hsa-miR-3158-5p, hsa-miR-3160-3p, hsa-miR-3160-5p, hsa-miR-3161, hsa-miR-3163, hsa-miR-3165, hsa-miR-3170, hsa-miR-3174, hsa-miR-3176, hsa-miR-3179, hsa-miR-3180, hsa-miR-3180-3p, hsa-miR-3183, hsa-miR-3185, hsa-miR-3187-3p, hsa-miR-3187-5p, hsa-miR-3190-5p, hsa-miR-3191-3p,
hsa-miR-3192-5p, hsa-miR-3194-3p, hsa-miR-3195, hsa-miR-3196, hsa-miR-3198, hsa-miR-32-3p, hsa-miR-32-5p, hsa-miR-3201, hsa-miR-3202, hsa-miR-320a-3p, hsa-miR-320b, hsa-miR-323a-3p, hsa-miR-323a-5p, hsa-miR-324-3p, hsa-miR-324-5p, hsa-miR-326, hsa-miR-328-3p, hsa-miR-329-3p, hsa-miR-330-3p, hsa-miR-330-5p, hsa-miR-331-3p, hsa-miR-335-5p, hsa-miR-338-3p, hsa-miR-339-5p, hsa-miR-340-5p,
hsa-miR-342-3p, hsa-miR-346, hsa-miR-34a-5p, hsa-miR-34b-3p, hsa-miR-34c-5p, hsa-miR-3605-5p, hsa-miR-3606-3p, hsa-miR-3606-5p, hsa-miR-3612, hsa-miR-3613-3p, hsa-miR-3614-5p, hsa-miR-362-3p, hsa-miR-3620-5p, hsa-miR-3622a-3p, hsa-miR-3622a-5p, hsa-miR-3622b-3p, hsa-miR-363-5p, hsa-miR-3652, hsa-miR-3659, hsa-miR-365a-3p, hsa-miR-3663-3p, hsa-miR-3664-3p, hsa-miR-3665, hsa-miR-3667-5p, hsa-miR-3671,
hsa-miR-3677-5p, hsa-miR-3681-3p, hsa-miR-3685, hsa-miR-3688-5p, hsa-miR-3689a-3p, hsa-miR-3689b-3p, hsa-miR-3689c, hsa-miR-3689d, hsa-miR-369-3p, hsa-miR-3691-3p, hsa-miR-370-5p, hsa-miR-3714, hsa-miR-371a-5p, hsa-miR-371b-5p, hsa-miR-372-3p, hsa-miR-372-5p, hsa-miR-373-3p, hsa-miR-373-5p, hsa-miR-374b-5p, hsa-miR-375-3p, hsa-miR-376a-5p, hsa-miR-377-3p, hsa-miR-377-5p, hsa-miR-378a-5p, hsa-miR-378g,
hsa-miR-381-3p, hsa-miR-382-5p, hsa-miR-383-3p, hsa-miR-383-5p, hsa-miR-384, hsa-miR-3907, hsa-miR-3909, hsa-miR-3913-5p, hsa-miR-3916, hsa-miR-3918, hsa-miR-3922-3p, hsa-miR-3926, hsa-miR-3927-3p, hsa-miR-3928-3p, hsa-miR-3928-5p, hsa-miR-3929, hsa-miR-3937, hsa-miR-3940-5p, hsa-miR-3941, hsa-miR-3942-5p, hsa-miR-3945, hsa-miR-3960, hsa-miR-3973, hsa-miR-3978, hsa-miR-409-3p,
hsa-miR-411-5p, hsa-miR-421, hsa-miR-423-3p, hsa-miR-423-5p, hsa-miR-424-5p, hsa-miR-4251, hsa-miR-4252, hsa-miR-4253, hsa-miR-4254, hsa-miR-4257, hsa-miR-4262, hsa-miR-4263, hsa-miR-4269, hsa-miR-4270, hsa-miR-4271, hsa-miR-4277, hsa-miR-4282, hsa-miR-4284, hsa-miR-4286, hsa-miR-429, hsa-miR-4291, hsa-miR-4293, hsa-miR-4294, hsa-miR-4298, hsa-miR-4303,
hsa-miR-4306, hsa-miR-4307, hsa-miR-4309, hsa-miR-431-5p, hsa-miR-4310, hsa-miR-4311, hsa-miR-432-3p, hsa-miR-432-5p, hsa-miR-4326, hsa-miR-4328, hsa-miR-4421, hsa-miR-4430, hsa-miR-4433a-3p, hsa-miR-4435, hsa-miR-4436a, hsa-miR-4436b-5p, hsa-miR-4441, hsa-miR-4442, hsa-miR-4443, hsa-miR-4445-5p, hsa-miR-4447, hsa-miR-4451, hsa-miR-4452, hsa-miR-4453, hsa-miR-4458,
hsa-miR-4460, hsa-miR-4467, hsa-miR-4468, hsa-miR-4469, hsa-miR-4470, hsa-miR-4471, hsa-miR-4472, hsa-miR-4475, hsa-miR-4477b, hsa-miR-4478, hsa-miR-4481, hsa-miR-4486, hsa-miR-4488, hsa-miR-4491, hsa-miR-4492, hsa-miR-4498, hsa-miR-449a, hsa-miR-449b-5p, hsa-miR-4500, hsa-miR-4505, hsa-miR-4507, hsa-miR-450a-1-3p, hsa-miR-450b-3p, hsa-miR-4510, hsa-miR-4511,
hsa-miR-4512, hsa-miR-4517, hsa-miR-451b, hsa-miR-4520-3p, hsa-miR-4522, hsa-miR-4524a-3p, hsa-miR-4524b-3p, hsa-miR-4525, hsa-miR-4529-5p, hsa-miR-4530, hsa-miR-4533, hsa-miR-4534, hsa-miR-4537, hsa-miR-4538, hsa-miR-455-3p, hsa-miR-455-5p, hsa-miR-4644, hsa-miR-4645-5p, hsa-miR-4648, hsa-miR-4649-3p, hsa-miR-4650-5p, hsa-miR-4651, hsa-miR-4652-5p, hsa-miR-4655-5p, hsa-miR-4656,
hsa-miR-4657, hsa-miR-4659a-3p, hsa-miR-4659b-3p, hsa-miR-4662a-3p, hsa-miR-4665-5p, hsa-miR-4666a-5p, hsa-miR-4668-3p, hsa-miR-4668-5p, hsa-miR-4670-5p, hsa-miR-4673, hsa-miR-4674, hsa-miR-4675, hsa-miR-4683, hsa-miR-4684-3p, hsa-miR-4684-5p, hsa-miR-4685-5p, hsa-miR-4688, hsa-miR-4689, hsa-miR-4690-3p, hsa-miR-4691-5p, hsa-miR-4694-3p, hsa-miR-4696, hsa-miR-4697-5p, hsa-miR-4698, hsa-miR-4700-3p,
hsa-miR-4701-5p, hsa-miR-4703-5p, hsa-miR-4704-5p, hsa-miR-4705, hsa-miR-4706, hsa-miR-4708-5p, hsa-miR-4712-3p, hsa-miR-4713-3p, hsa-miR-4714-3p, hsa-miR-4715-5p, hsa-miR-4716-5p, hsa-miR-4719, hsa-miR-4722-3p, hsa-miR-4722-5p, hsa-miR-4723-3p, hsa-miR-4723-5p, hsa-miR-4725-3p, hsa-miR-4725-5p, hsa-miR-4727-3p, hsa-miR-4728-5p, hsa-miR-4731-5p, hsa-miR-4732-5p, hsa-miR-4733-5p, hsa-miR-4736, hsa-miR-4738-3p,
hsa-miR-4739, hsa-miR-4740-3p, hsa-miR-4741, hsa-miR-4743-5p, hsa-miR-4745-5p, hsa-miR-4746-3p, hsa-miR-4747-5p, hsa-miR-4749-5p, hsa-miR-4753-3p, hsa-miR-4755-3p, hsa-miR-4756-5p, hsa-miR-4757-5p, hsa-miR-4758-5p, hsa-miR-4764-3p, hsa-miR-4765, hsa-miR-4768-3p, hsa-miR-4768-5p, hsa-miR-4770, hsa-miR-4773, hsa-miR-4775, hsa-miR-4778-3p, hsa-miR-4781-3p, hsa-miR-4782-3p, hsa-miR-4784, hsa-miR-4789-5p,
hsa-miR-4791, hsa-miR-4793-3p, hsa-miR-4795-3p, hsa-miR-4795-5p, hsa-miR-4796-3p, hsa-miR-4802-5p, hsa-miR-4803, hsa-miR-484, hsa-miR-485-3p, hsa-miR-485-5p, hsa-miR-486-3p, hsa-miR-487a-3p, hsa-miR-488-3p, hsa-miR-491-5p, hsa-miR-493-3p, hsa-miR-495-3p, hsa-miR-497-3p, hsa-miR-497-5p, hsa-miR-5000-3p, hsa-miR-5001-5p, hsa-miR-5003-3p, hsa-miR-5003-5p, hsa-miR-5004-3p, hsa-miR-5004-5p, hsa-miR-500a-5p,
hsa-miR-501-3p, hsa-miR-501-5p, hsa-miR-5010-5p, hsa-miR-5011-5p, hsa-miR-502-3p, hsa-miR-502-5p, hsa-miR-503-5p, hsa-miR-504-3p, hsa-miR-5047, hsa-miR-505-3p, hsa-miR-508-3p, hsa-miR-508-5p, hsa-miR-511-3p, hsa-miR-512-3p, hsa-miR-513a-3p, hsa-miR-513a-5p, hsa-miR-513c-3p, hsa-miR-5186, hsa-miR-5189-5p, hsa-miR-518a-5p, hsa-miR-5192, hsa-miR-5193, hsa-miR-5196-5p, hsa-miR-5197-3p, hsa-miR-5197-5p,
hsa-miR-519d-3p, hsa-miR-520a-3p, hsa-miR-520b-3p, hsa-miR-520c-3p, hsa-miR-520d-3p, hsa-miR-520d-5p, hsa-miR-520e-3p, hsa-miR-520g-3p, hsa-miR-520h, hsa-miR-524-5p, hsa-miR-526b-3p, hsa-miR-526b-5p, hsa-miR-527, hsa-miR-532-3p, hsa-miR-539-3p, hsa-miR-541-5p, hsa-miR-543, hsa-miR-544a, hsa-miR-544b, hsa-miR-545-3p, hsa-miR-545-5p, hsa-miR-548a-3p, hsa-miR-548a-5p, hsa-miR-548aa, hsa-miR-548ab,
hsa-miR-548ac, hsa-miR-548ad-5p, hsa-miR-548ae-3p, hsa-miR-548ae-5p, hsa-miR-548ag, hsa-miR-548ah-3p, hsa-miR-548ai, hsa-miR-548aj-3p, hsa-miR-548aj-5p, hsa-miR-548ak, hsa-miR-548am-3p, hsa-miR-548am-5p, hsa-miR-548an, hsa-miR-548ap-3p, hsa-miR-548ap-5p, hsa-miR-548aq-3p, hsa-miR-548aq-5p, hsa-miR-548ar-3p, hsa-miR-548ar-5p, hsa-miR-548as-3p, hsa-miR-548as-5p, hsa-miR-548at-5p, hsa-miR-548au-3p, hsa-miR-548au-5p, hsa-miR-548av-5p,
hsa-miR-548aw, hsa-miR-548ay-5p, hsa-miR-548az-3p, hsa-miR-548az-5p, hsa-miR-548b-5p, hsa-miR-548ba, hsa-miR-548bb-3p, hsa-miR-548bb-5p, hsa-miR-548c-3p, hsa-miR-548c-5p, hsa-miR-548d-3p, hsa-miR-548d-5p, hsa-miR-548e-3p, hsa-miR-548e-5p, hsa-miR-548f-3p, hsa-miR-548f-5p, hsa-miR-548g-5p, hsa-miR-548h-3p, hsa-miR-548h-5p, hsa-miR-548i, hsa-miR-548j-3p, hsa-miR-548j-5p, hsa-miR-548k, hsa-miR-548n, hsa-miR-548o-3p,
hsa-miR-548o-5p, hsa-miR-548p, hsa-miR-548s, hsa-miR-548t-3p, hsa-miR-548t-5p, hsa-miR-548w, hsa-miR-548x-3p, hsa-miR-548x-5p, hsa-miR-548y, hsa-miR-548z, hsa-miR-550a-3p, hsa-miR-551b-5p, hsa-miR-552-3p, hsa-miR-558, hsa-miR-5580-3p, hsa-miR-5581-3p, hsa-miR-5582-5p, hsa-miR-5585-5p, hsa-miR-5587-5p, hsa-miR-5589-5p, hsa-miR-559, hsa-miR-564, hsa-miR-567, hsa-miR-5680, hsa-miR-5681a,
hsa-miR-5684, hsa-miR-5685, hsa-miR-5688, hsa-miR-5691, hsa-miR-5692a, hsa-miR-5693, hsa-miR-5694, hsa-miR-5698, hsa-miR-5699-3p, hsa-miR-570-5p, hsa-miR-571, hsa-miR-574-3p, hsa-miR-576-5p, hsa-miR-5787, hsa-miR-582-5p, hsa-miR-583, hsa-miR-587, hsa-miR-588, hsa-miR-589-3p, hsa-miR-593-3p, hsa-miR-597-3p, hsa-miR-599, hsa-miR-603, hsa-miR-605-3p, hsa-miR-607,
hsa-miR-6070, hsa-miR-6072, hsa-miR-6077, hsa-miR-6079, hsa-miR-608, hsa-miR-6085, hsa-miR-6086, hsa-miR-6088, hsa-miR-6090, hsa-miR-612, hsa-miR-6125, hsa-miR-6127, hsa-miR-6128, hsa-miR-6129, hsa-miR-6130, hsa-miR-6132, hsa-miR-6133, hsa-miR-6134, hsa-miR-615-3p, hsa-miR-615-5p, hsa-miR-616-5p, hsa-miR-620, hsa-miR-625-3p, hsa-miR-625-5p, hsa-miR-627-3p,
hsa-miR-627-5p, hsa-miR-629-5p, hsa-miR-634, hsa-miR-636, hsa-miR-637, hsa-miR-638, hsa-miR-640, hsa-miR-646, hsa-miR-647, hsa-miR-6499-3p, hsa-miR-650, hsa-miR-6500-3p, hsa-miR-6501-3p, hsa-miR-6504-3p, hsa-miR-6509-3p, hsa-miR-651-5p, hsa-miR-6511a-5p, hsa-miR-6511b-5p, hsa-miR-6512-3p, hsa-miR-6513-3p, hsa-miR-6513-5p, hsa-miR-6514-5p, hsa-miR-6515-3p, hsa-miR-6515-5p, hsa-miR-6516-5p,
hsa-miR-655-5p, hsa-miR-656-3p, hsa-miR-656-5p, hsa-miR-657, hsa-miR-660-3p, hsa-miR-661, hsa-miR-663a, hsa-miR-665, hsa-miR-670-3p, hsa-miR-6715b-5p, hsa-miR-6720-5p, hsa-miR-6721-5p, hsa-miR-6722-3p, hsa-miR-6722-5p, hsa-miR-6727-3p, hsa-miR-6729-3p, hsa-miR-6730-5p, hsa-miR-6731-5p, hsa-miR-6732-3p, hsa-miR-6732-5p, hsa-miR-6733-5p, hsa-miR-6739-5p, hsa-miR-6742-5p, hsa-miR-6743-5p, hsa-miR-6744-3p,
hsa-miR-6745, hsa-miR-6746-5p, hsa-miR-6747-3p, hsa-miR-6749-3p, hsa-miR-6750-5p, hsa-miR-6752-5p, hsa-miR-6753-5p, hsa-miR-6754-5p, hsa-miR-6756-5p, hsa-miR-6758-3p, hsa-miR-6758-5p, hsa-miR-676-3p, hsa-miR-676-5p, hsa-miR-6760-5p, hsa-miR-6764-5p, hsa-miR-6766-3p, hsa-miR-6766-5p, hsa-miR-6769b-3p, hsa-miR-6770-5p, hsa-miR-6771-3p, hsa-miR-6772-5p, hsa-miR-6777-5p, hsa-miR-6778-3p, hsa-miR-6779-5p, hsa-miR-6780a-3p,
hsa-miR-6780a-5p, hsa-miR-6780b-5p, hsa-miR-6783-5p, hsa-miR-6785-5p, hsa-miR-6787-5p, hsa-miR-6788-5p, hsa-miR-6790-3p, hsa-miR-6791-3p, hsa-miR-6792-3p, hsa-miR-6795-3p, hsa-miR-6795-5p, hsa-miR-6796-5p, hsa-miR-6797-5p, hsa-miR-6799-5p, hsa-miR-6801-5p, hsa-miR-6804-5p, hsa-miR-6805-3p, hsa-miR-6805-5p, hsa-miR-6806-3p, hsa-miR-6807-5p, hsa-miR-6808-5p, hsa-miR-6809-3p, hsa-miR-6810-5p, hsa-miR-6811-5p, hsa-miR-6813-5p,
hsa-miR-6816-5p, hsa-miR-6817-3p, hsa-miR-6818-3p, hsa-miR-6819-3p, hsa-miR-6821-3p, hsa-miR-6822-3p, hsa-miR-6822-5p, hsa-miR-6823-3p, hsa-miR-6823-5p, hsa-miR-6825-5p, hsa-miR-6826-3p, hsa-miR-6828-5p, hsa-miR-6829-3p, hsa-miR-6829-5p, hsa-miR-6831-3p, hsa-miR-6831-5p, hsa-miR-6832-5p, hsa-miR-6833-3p, hsa-miR-6834-5p, hsa-miR-6836-5p, hsa-miR-6837-5p, hsa-miR-6838-5p, hsa-miR-6839-3p, hsa-miR-6842-3p, hsa-miR-6842-5p,
hsa-miR-6845-3p, hsa-miR-6846-5p, hsa-miR-6848-5p, hsa-miR-6849-3p, hsa-miR-6851-5p, hsa-miR-6852-3p, hsa-miR-6855-5p, hsa-miR-6856-3p, hsa-miR-6856-5p, hsa-miR-6858-5p, hsa-miR-6859-5p, hsa-miR-6860, hsa-miR-6862-5p, hsa-miR-6866-5p, hsa-miR-6869-5p, hsa-miR-6870-5p, hsa-miR-6873-3p, hsa-miR-6873-5p, hsa-miR-6874-3p, hsa-miR-6875-3p, hsa-miR-6875-5p, hsa-miR-6877-3p, hsa-miR-6878-3p, hsa-miR-6880-5p, hsa-miR-6881-3p,
hsa-miR-6881-5p, hsa-miR-6882-5p, hsa-miR-6883-5p, hsa-miR-6884-5p, hsa-miR-6887-5p, hsa-miR-6889-5p, hsa-miR-6890-5p, hsa-miR-6891-3p, hsa-miR-6892-5p, hsa-miR-6893-5p, hsa-miR-6894-5p, hsa-miR-6895-3p, hsa-miR-7-1-3p, hsa-miR-7-2-3p, hsa-miR-7-5p, hsa-miR-708-5p, hsa-miR-7106-3p, hsa-miR-7106-5p, hsa-miR-7107-5p, hsa-miR-7109-5p, hsa-miR-7110-3p, hsa-miR-7110-5p, hsa-miR-7111-3p, hsa-miR-7111-5p, hsa-miR-7114-5p,
hsa-miR-7151-3p, hsa-miR-7154-3p, hsa-miR-7154-5p, hsa-miR-7157-5p, hsa-miR-7160-5p, hsa-miR-7162-3p, hsa-miR-759, hsa-miR-760, hsa-miR-762, hsa-miR-764, hsa-miR-765, hsa-miR-766-3p, hsa-miR-766-5p, hsa-miR-767-5p, hsa-miR-769-3p, hsa-miR-769-5p, hsa-miR-7703, hsa-miR-7704, hsa-miR-7847-3p, hsa-miR-7853-5p, hsa-miR-7854-3p, hsa-miR-7856-5p, hsa-miR-7974, hsa-miR-7977, hsa-miR-8054,
hsa-miR-8059, hsa-miR-8060, hsa-miR-8063, hsa-miR-8065, hsa-miR-8071, hsa-miR-8072, hsa-miR-8073, hsa-miR-8074, hsa-miR-8077, hsa-miR-8079, hsa-miR-8084, hsa-miR-8085, hsa-miR-8485, hsa-miR-873-5p, hsa-miR-874-5p, hsa-miR-875-3p, hsa-miR-876-3p, hsa-miR-877-3p, hsa-miR-885-5p, hsa-miR-887-5p, hsa-miR-889-3p, hsa-miR-889-5p, hsa-miR-891a-5p, hsa-miR-9-5p, hsa-miR-921,
hsa-miR-922, hsa-miR-924, hsa-miR-92a-2-5p, hsa-miR-92a-3p, hsa-miR-92b-3p, hsa-miR-92b-5p, hsa-miR-93-3p, hsa-miR-93-5p, hsa-miR-935, hsa-miR-939-3p, hsa-miR-939-5p, hsa-miR-940, hsa-miR-942-5p, hsa-miR-944, hsa-miR-9500, hsa-miR-98-5p, hsa-miR-99a-3p, hsa-miR-99a-5p

microRNA set: extracellular vesicle (GO:1903561)
